# Ino80 complex (INO80)

Organism: Drosophila melanogaster
Source: FlyBase gene groups

Members (7):
Act5C, Arp5, Arp8, Ino80, pho, pont, rept

Identifier: FBgg0000291
Parent terms: subgroup of Chromatin remodeling complexes (atp-dependent) (REMOD-C)
